Gene list: Schwann cells in Muscle
Species: Homo sapiens
Database: Enrichr library Descartes Cell Types and Tissue 2021
Set type: marker genes of a cell type
Resource: https://descartes.brotmanbaty.org/bbi/human-gene-expression-during-development/

Genes (179):
ACSBG1, ADAM23, ADAMTS20, ADGRB3, ALCAM, ALDOB, ANGPTL7, ANO3, ANO4, ASPA, ATP10B, B3GAT1, BCAN, BEND6, BEX1, BMP8B, BOLA3-DT, BORCS7-ASMT, BRSK2, C10orf90, C1QL1, C2orf72, CABCOCO1, CADM1, CADM4,
CARMIL3, CCDC184, CCDC24, CDH1, CDH19, CDH2, CEP170P1, CHL1, CHST9, CIMIP2B, CNP, COL20A1, CPXM2, CSMD3, CYP19A1, DBH, DHH, DLEU2L, DPP10, DST, EIF5A2, EPHA5, EXTL1, FAM78B, FGFBP3,
FLRT1, FLRT3, FMN2, FOXD3, FRMD5, FSTL5, GABRA2, GABRB1, GFRA3, GINS3, GLDN, GLIPR1L2, GNGT1, GNRHR2, GPR157, GPR158, GRAMD2A, GRB14, GRID2, GRIK2, GRIK3, GTF2IRD2P1, HGFAC, HSP90B2P, HSPA12A,
HYI-AS1, IGHGP, IGSF9B, INSC, ITGB8, KCNC2, KCNG3, KCNH5, KCNH8, KCTD8, KIAA1755, KIRREL3, KNG1, L1CAM, LCA5L, LINC00515, LINC00621, LINC00924, LINC01037, LINC01551, LRP1B, LRRTM1, LRRTM4, MAG, MAL,
MAL2, MARCHF4, MDGA2, MEGF9, METRN, MIR302B, MMD2, MOXD1, MPZ, NGB, NGEF, NIM1K, NKAIN3, NUTM2G, OPCML, PARD6A, PARD6B, PCSK2, PLEKHA4, PLEKHB1, PLLP, PLP1, PMP2, PMP22, POU3F1,
PPFIA3, PPP1R1C, PPP2R2B, PRIMA1, PRSS27, PRX, PTPRZ1, RAB36, RCVRN, RDH10, RFX4, RN7SL141P, RN7SL558P, RN7SL653P, RSPH6A, S100B, SCN2A, SEC14L5, SEMA3B, SFRP5, SLC2A3P1, SLITRK2, SMN2, SORCS1, SOX10,
SOX2, SPMIP5, SPR, SRCIN1, STARD13-AS, STK32A, TAFA5, TBX6, TEKTIP1, TENM3, TFAP2A, TFAP2B, TH, TMED7-TICAM2, TMEM132B, TMEM178B, TMEM92, TMPRSS5, TRPV3, TSBP1, TTBK1, TTYH1, UGT8, XKR4, ZBTB20-AS1,
ZBTB8B, ZNF32-AS3, ZNF501, ZNF804B
